Organism: Mus musculus
Source: CellMarker 2.0
Tissue: Spleen
Condition: normal

Marker genes (11):
- Cd44 (CD44 antigen): experiment (PMID 31848196)
- Thy1 (thymus cell antigen 1, theta): experiment (PMID 33408345)
- Tnfrsf9 (tumor necrosis factor receptor superfamily, member 9): experiment (PMID 33408345)
- Itga2 (integrin alpha 2): experiment (PMID 26590312)
- Sell (selectin, lymphocyte): reported as CD62L; experiment (PMID 31848196)
- Izumo1r (IZUMO1 receptor, JUNO): experiment (PMID 33408345)
- Ctla4 (cytotoxic T-lymphocyte-associated protein 4): experiment (PMID 33408345)
- GFP: experiment (PMID 33408345)
- Il2ra (interleukin 2 receptor, alpha chain): reported as CD25; experiment (PMID 26590312, 31848196, 33408345); review (PMID 31326977)
- Foxp3 (forkhead box P3): experiment (PMID 31848196, 33408345)
- Cd4 (CD4 antigen): experiment (PMID 26590312, 33408345); review (PMID 31326977)

Cell type: Regulatory T (Treg) cell, Spleen
Cell Ontology: CL:0000815
Papers: Nonclassical CD4+CD49b+ Regulatory T Cells as a Better Alternative to Conventional CD4+CD25+ T Cells To Dampen Arthritis Severity. Journal of immunology (Baltimore, Md. : 1950) 2015 (PMID 26590312) | Highly differentiated cytotoxic T cells in inclusion body myositis. Brain : a journal of neurology 2019 (PMID 31326977) | HPV16 E5 Mediates Resistance to PD-L1 Blockade and Can Be Targeted with Rimantadine in Head and Neck Cancer. Cancer research 2019 (PMID 31848196) | Efficient IL-2R signaling differentially affects the stability, function, and composition of the regulatory T-cell pool. Cellular & molecular immunology 2021 (PMID 33408345)
